Transcription factor: Rxra (retinoid X receptor alpha)
Organism: Mus musculus
Source: UniBind robust binding sites (part 3 of 9)
Method: ChIP-seq peaks with a well-placed motif match, within 1000 bases of a transcription start site; from most of the collection's experiments

Genes with a site, most supported first, continued:
Smdt1, Prr5, Creld2, Alg12, Lmf2, Prickle1, Scaf11, Rapgef3, Gm5475, Sp1, Mir148b, Txndc11, Zc3h7a, Ercc4, Nde1, Sdf2l1, Snap29, Pi4ka, Senp2, Cpn2, Gm49736, ENSMUSG00000081404, Gm49733, Timmdc1, Tmem39a,
Bbx, Cpox, Hemk2, Synj1, Cbr1, Dop1b, Sft2d1, 4930506C21Rik, Gm49987, Prkn, Slc22a1, 4930474M22Rik, Zfp598, Uqcc4, Lemd2, ENSMUSG00000089622, 2310015A16Rik, Akap8l, Cyp4f13, Zfp414, H2-K2, H2-D1, Slc25a27, Cyp39a1, Gm41584,
Abcc10, Rrp36, Ppp2r5d, Rpl7l1, Sgo1, ENSMUSG00000106418, Mydgf, Myl12b, Gm18738, Svil, Abhd3, 4930563E18Rik, Gata6, Gprasp3, Epb41l4aos, Gm23639, Gm10548, Snhg4, Paip2, Gm50163, Hars1, Hars2, Dele1, 1700086O06Rik, Hmgxb3,
Fech, Gm6978, Lipg, Naa12, Txnl4a, Gm45871, Top6bl, Dpp3, Sf3b2, Gm50203, Sart1, Ap5b1, Pola2, Sf1, ENSMUSG00000079467, Ppp1r14b, Dnajc4, Stip1, Slc3a2, Taf6l, Snora57, 1810009A15Rik, Mir5136, Gm49416, Gm50346,
Fads2, ENSMUSG00000117700, Tmem138, Cyb561a3, ENSMUSG00000101264, Pcsk5, Gda, Spata6l, Papss2, Rbp4, Plce1, Cutc, Cox15, Dnmbp, Btrc, ENSMUSG00000114673, Hps6, Nolc1, Zdhhc6, Vti1a, Habp2, Plekhs1, Fhip2a, B230217O12Rik, Mir5623,
Frmd4a, Proser2, Trdmt1, Msrb2, Nacc2, Brd3os, Rxra, Tor1a, Fnbp1, Golga2, Lcn2, Ak1, Angptl2, Stom, ENSMUSG00000108210, ENSMUSG00000085201, Dcaf17, Mettl8, Cerkl, Serping1, Harbi1, Ambra1, Dgkz, Fbxo3, Bdnf,
Gm22953, Mageb3, Sema6d, Mal, Slc20a1, Gm56350, Ubox5, Fastkd5, Lzts3, Cds2, Gm14104, Kif16b, Kiz, Mcts2, Tgm2, Serinc3, 0610039K10Rik, Slpi, Elmo2, ENSMUSG00000085274, Ncoa3, Gm11464, Adnp, Pfdn4, Rps21,
Mir3091, Helz2, Snx16, Gm43834, Anxa5, 1810062G17Rik, Mir7009, Maml3, ENSMUSG00000102564, ENSMUSG00000103502, Mnd1, Arhgef11, ENSMUSG00000093230, Mettl25b, Isg20l2, Krtcap2, Trim46, Ints3, Cers2, ENSMUSG00000093424, ENSMUSG00000087610, Psma5, ENSMUSG00000085102, Prpf38b, ENSMUSG00000106125,
Agl, A730020M07Rik, Aimp1, Tbck, Syde2, Fubp1, Zzz3, Lrrc40, Gm43362, Ints8, Necab1, Rars2, Orc3, Topors, Myorg, Ccdc107, Rmrp, ENSMUSG00000088892, Nr4a3, Ctnnal1, Pakap, Txn1, Ptbp3, ENSMUSG00000046145, Pole3,
4933430I17Rik, Kdm4c, ENSMUSG00000085482, Focad, ENSMUSG00000085835, Sf3a3, AU040320, Ncdn, ENSMUSG00000070717, Med18, Rpa2, Gpatch3, Cep85, Fuca1, Hmgcl, Gale, Asap3, Hp1bp3, Dffb, Cep104, Pank4, Faap20, Fastk, Abcf2, Paxip1,
Insig1, ENSMUSG00000106229, Nrbp1, Gm9970, Prr14l, Fgfr3, Nop14, Grk4, ENSMUSG00000093029, Ociad2, Srd5a3, Ugt2b1, Sult1b1, Slc4a4, Hnrnpd, Lrrc8b, Plcxd1, Lhfpl7, Mlec, Coq5, ENSMUSG00000094377, ENSMUSG00000096243, Rita1, Naa25, Pptc7,
Phkg1, Mir7228, Cldn3, Rhbdd2, Cux1, Pop7, 9130604C24Rik, Gna12, ENSMUSG00000097287, Aimp2, ENSMUSG00000079109, Zc3hav1, Hipk2, Osbpl3, Skap2, Gm44077, Kbtbd2, ENSMUSG00000108080, Mrpl53, ENSMUSG00000087578, Bola3, Nagk, Paip2b, Tprkb, Tgfa,
ENSMUSG00000101655, Gm44005, ENSMUSG00000060416, Txnrd3, ENSMUSG00000089781, Gm45218, Lrig1, Mitf, Phc1, Rnu7, Grcc10, Mlf2, Parp11, Gm26160, Pde6h, Gm20715, ENSMUSG00000082586, Inafm1, Ccdc9, Gng8, Gm44659, Zfp428, Zfp526, Ceacam1, Hnrnpul1,
Hnrnpl, Zfp74, Rbm42, Gm17077, ENSMUSG00000097750, Cebpa, Prmt1, Bcl2l12, Snrnp70, Gm5331, Cyfip1, Gm20684, Arrdc4, Chaserr, Mfge8, 2610206C17Rik, Gm45223, Emsy, Gm44545, Tomt, Mrpl17, Xpo6, Atxn2l, Fus, Zfp696,
Rusf1, Sirt3, Psmd13, Mrpl23, Nadsyn1, Mcoln1, Xab2, Pet100, Trappc5, Gm45231, 3930402G23Rik, Gpat4, ENSMUSG00000103925, Mak16, Ubxn8, ENSMUSG00000084954, Ccdc110, Gm45253, Babam1, Slc27a1, ENSMUSG00000097000, Tom1, Gm45822, Arhgap10, ENSMUSG00000097882,
Smarca5, Gm45823, Mir8111, Rfx1, Zswim4, D8Ertd738e, Tent4b, ENSMUSG00000110216, Mt2, Gm45774, Zfp90, Cog8, Nip7, Dhodh, Nudt7, Gm45733, Atp2c2, Gins2, ENSMUSG00000097773, ENSMUSG00000097812, Vps9d1, Zfp276, Slc36a4, Smarca4, Vps26b,
Ncapd3, Gm47204, Zbtb16, Npat, Atm, Gm47175, Cyp1a2, Pml, ENSMUSG00000111232, Rab11a, Myo1e, Nedd4, Eef1a1, Gm27216, Tent5a, Ube3d, Zfp949, ENSMUSG00000100825, ENSMUSG00000102097, Zbtb38, Faim, Cep63, Anapc13, Rassf1, Apeh,
Nicn1, Usp4, Usp19, Uqcrc1, Ubp1, Cmtm8, Gorasp1, Ttc21a, Gm26797, Gm14493, Maob, Il13ra1, Zbtb33, Fmr1, ENSMUSG00000098736, Mtm1, Dusp9, Fam3a, Jpx, Pfkfb1, Hsd17b10, Ap1s2, Msl3, Gm28323, Stk17b,
Ccdc150, Mob4, Ino80dos, Igfbp2, Cxcr1, Pnkd, Dnajb2, Cul3, Gm47955, Ngef, Ankmy1, Macir, Zcchc2, Gm7160, Ccdc93, Pfkfb2, Nuak2, Rbbp5, 6030442K20Rik, Cfhr1, Acbd6, Gm38038, Mrps14, Serpinc1, Fmo4,
Sft2d2, Gm37469, Nos1ap, Ufc1, Kmo, Mia3, Tgfb2, Gm29491, Ppp2r5a, Gm37650, Sash1, Perp, Bclaf1, ENSMUSG00000069713, Gm47485, 5730435O14Rik, Asf1a, Ppa1, Tysnd1, Gm33035, A930033H14Rik, Mif, Lss, Pwwp3a, Btbd2,
Sppl2b, Tdg, Tmpo, Amdhd1, Ccdc38, Ube2n, Csrp2, Mdm2, Rassf3, Ppm1h, ENSMUSG00000040195, Hsd17b6, Gm17201, Gm26347, Smarcc2, Mir8105, Rnf215, Ewsr1, Ccm2, Actr2, Aftph, Lgalsl, Sanbr, Erlec1, Rars1,
Cnot6, N4bp3, D930048N14Rik, 9530068E07Rik, Ccdc69, Gm2a, Gm12249, Trim11, 2310058D17Rik, Myh4, Ggt6, Mettl16, Tlcd2, Myo1c, Gosr1, Mir7653, Rab34, Tefm, ENSMUSG00000064856, Acaca, Dynll2, Akap1, Hoxb3, Kpnb1, Socs7,
Thra, Nkiras2, Rnd2, Tmem106a, Hdac5, Mir8101, Ubtf, Ace, Fam20a, Gga3, Mrps7, Slc25a19, Cant1, Slc38a10, Cenpx, Ogfod3, Asxl2, 1110002L01Rik, Dnajc27, Gm19056, Gm18622, Dtd2, Rpl21-ps3, Klhdc2, Nemf,
ENSMUSG00000099250, ENSMUSG00000105145, ENSMUSG00000105398, Prkch, Papln, Acot5, Ltbp2, Ttll5, Ppp4r3a, Serpina6, Yy1, Gm34220, Gm47187, ENSMUSG00000103898, Wdr37, Gm48374, Lgals8, Ero1b, Abt1, ENSMUSG00000105109, Gm11338, H1f2, Agtr1a, Ssr1, ENSMUSG00000114525,
Arl10, Tspan17, ENSMUSG00000098328, Gm47602, Ice1, 9330111N05Rik, Gm4211, Cetn3, ENSMUSG00000097793, Gm5086, Gm2534, Zbtb35, Abhd6, Slc4a7, Gm47794, Ecd, Fam149b, Mrps16, Appl1, Ldb3, Fermt2, Gm18811, Gm49310, Parp2, Rpph1,
Ap1g2, Psme1, Irf9, Gmpr2, Nedd8, Spata13, Ptk2b, Bnip3l, Dmtn, Cpb2, Cog3, Tbc1d4, Stk24, Tm9sf2, ENSMUSG00000085615, ENSMUSG00000087221, Golph3, 1810049J17Rik, Gm48996, Trio, Dap, Rnf19a, ENSMUSG00000115715, Ankrd46, Sybu,
Eif3h, Fbxo32, Gm15943, Cyrib, 4933427E11Rik, Gsdmd, Rpl8, Gm49410, Eif3l, Arfgap3, Ppara, Cdpf1, Kmt2d, Dhh, ENSMUSG00000052414, Atf7, Cdip1, ENSMUSG00000093897, Snai2, Comt, Gm16618, 1300002E11Rik, Rtp4, ENSMUSG00000092545, Golgb1,
Gm49599, Hcls1, Ndufb4, ENSMUSG00000084602, Rwdd2b, Mrap, Ifnar1, Ifngr2, Atp5po, ENSMUSG00000087190, Pacrg, Nme3, Ciao3, Decr2, Cuta, Ggnbp1, Ppil1, Gm50068, Slc37a1, ENSMUSG00000084600, Zfp870, Adgrf5, Gm17080, 1600014C23Rik, Pex6,
Nfya, Oard1, Dus3l, Clpp, Fbxl17, Dreh, Ndufv2, Smchd1, Gm49880, Gm31235, Fez2, ENSMUSG00000117446, Mpp7, Trappc8, Rnf138, Prob1, Cystm1, Ankhd1, Slc26a2, Csnk1a1, Malt1, Psmg2, Cep76, Kmt5b, ENSMUSG00000098974,
Patl1, Or5b94, D930032P07Rik, Plpp6, Ric1, Ermp1, Mbl2, Cstf2t, Atad1, Ubtd1, R3hcc1l, Sec31b, ENSMUSG00000092966, Itprip, Gm22271, Upf2, Tprn, Anapc2, Ssna1, Surf6, Brd3, Med27, Coq4, Trub2, Tor1b,
Psmb7, Acvr2a, Arl5a, A430018G15Rik, Gm13574, Ttc21b, Sp3os, Atf2, Itprid2, ENSMUSG00000082108, Atg13, Cry2, Slc35c1, Abtb2, Eif3m, Oip5os1, Ndufaf1, Itpka, Shf, Pced1a, Plcb1, Tasp1, Polr3f, Dzank1, Crnkl1,
Cfap61, Napb, Apmap, Abhd12, Snta1, Ttpal, Gm11465, ENSMUSG00000087648, Mims2, Lsm14b, Fndc3b, Tnik, Mccc1, Mccc1os, Abhd18, Elf2, Spart, Selenot, Slc33a1, ENSMUSG00000103641, Nmd3, Fnip2, 4930589L23Rik, Tlr2, Gm55835,
Rab13, S100a10, Pogz, Prune1, H2ac21, H2ac18, Gm20634, ENSMUSG00000105610, St7l, Capza1, 2010016I18Rik, Prmt6, Olfm3, Ints12, Gstcd, Ccn1, ENSMUSG00000097183, Dnase2b, Wls, Lyn, Cfap418, ENSMUSG00000106355, Bach2, Smu1, Spag8,
Hrct1, Tgfbr1, Nipsnap3b, Snx30, ENSMUSG00000095532, Ccdc171, Haus6, Usp1, Atg4c, Oma1, Gm12731, Nrdc, ENSMUSG00000054304, Mnmip1, Thrap3, Ago3, Psmb2, Smim12, ENSMUSG00000073753, Trnau1ap, Extl1, Stmn1, ENSMUSG00000092812, Aunip, Pithd1,
Epha2, Zbtb17, Fblim1, Miip, Galnt11, Cib4, Slc35f6, Mir5625, Yes1, Sh3bp2, Tada2b, Cfap184, Klf3, Smim14, Gm43552, ENSMUSG00000107195, Uba6, Ugt2b34, Ugt2b5, Septin11, Gm43173, ENSMUSG00000089809, ENSMUSG00000089491, Abraxas1, Gm43514,
Gm42793, Pkd2, Crlf2, Srrd, Hps4, Fam222a, ENSMUSG00000086054, Unc119b, Gm13832, Rplp0, Fam216a, Gpn3, Kntc1, Rsrc2, Zfp11, Cct6a, Gm42626, Bcl7b, Hspb1, Nyap1, Zfp113, Mblac1, Ttyh3, Zdhhc4, ENSMUSG00000089889,
Daglb, Tecpr1, Gm43267, Cyp3a57, Mtif3, Gm15409, Lncpint, Cyren, Stmp1, Tbxas1, Tmem176a, Tmem176b, Gsdme, ENSMUSG00000099068, Herc3, Pcgf1, Gm44287, Alms1, Snrpg, Mxd1, Anxa4, Hdac11, Arl6ip5, ENSMUSG00000088699, Brpf1,
Gm43935, Rpusd3, Gm43963, Mir7043, Rassf4, Zfp637, Rad52, ENSMUSG00000097831, Bcl2l13, Gm26826, Ptpn6, Zfp384, Gm43635, ENSMUSG00000107728, Ube2s, Sult2a7, Dhx34, Ap2s1, ENSMUSG00000108671, Ppp1r37, Zfp108, Zfp94, Fam98c, ENSMUSG00000099098, Catsperg1,
ENSMUSG00000063623, Gm45091, Plekhf1, Zfp715, Zfp473, Bax, Spty2d1, Gm32031, Fancf, Tjp1, Chsy1, Klhl25, ENSMUSG00000108506, Sec11a, 2900076A07Rik, Aqp11, Uvrag, Gm45185, Gm18959, Rnf169, Coa4, Fam168a, Relt, Arhgef17, Clpb,
Taf10, Akip1, Ipo7, Zfp143, ENSMUSG00000108979, Sbk1, Tlcd3b, Kctd13, Tbc1d10b, Sephs2, Ate1, Pstk, Ctbp2, Gm9358, Gm45717, Nap1l4, Ctxn1, Rab20, Mcph1, 6820431F20Rik, Ash2l, Ppp2cb, Dctn6, Gm45301, AI429214,
Cnot7, Cfap96, Cfap97, Gm30931, Irf2, Lzts1, Armc6, Sugp2, Uba52, Fkbp8, Zfp709, Tpm4, Mir7068, Smad1, Gab1, ENSMUSG00000109587, Ddx39a, Farsa, Gcdh, Itfg1, Phkb, Amfr, Mt1, Enkd1, 4933405L10Rik,
Cyb5b, Nob1, Aars1, Tmem170, ENSMUSG00000090217, Sdr42e1, Pgbd5, Yap1, Chordc1, Pin1, Tmem205, Ccdc15, Siae, Spa17, ENSMUSG00000111462, H2ax, A830035O19Rik, Pafah1b2, Zpr1, Bud13, Gm6981, ENSMUSG00000099213, Zc3h12c, Hmg20a, Prmt2ip,
Smad3, Map2k1, Ints14, Clpx, Polr2m, Gnb5, Tmod3, Elovl5, Dop1a, Plscr4, Gm29154, Mapkapk3, Slc38a3, Gm23034, Map4, Kif9, Klhl18, Lrrfip2, Gm39460, Gm47097, Pqbp1, Med14, Gm14634, Fundc1, Upf3b,
Mcts1, Xiap, Bcap31, Abcd1, Fam50a, ENSMUSG00000015290, Klhl15, Las1l, 2810403D21Rik, Morf4l2, Serpina7, 4930513O06Rik, Gm15246, Sgk3, Tmem70, ENSMUSG00000093963, Rab23, Arid5a, Ankrd23, Actr1b, Rev1, Nck2, Tpp2, Abi2, Cnppd1,
Cops7b, Ugt1a7c, Ndufa10, Agxt, Mterf4, Gm28535, Thap4, Atg4b, Fam174a, Gm23497, Mgat5, Gm29427, Tmcc2, Rabif, Lgr6, Arl8a, Csrp1, Cfhr3, Cfhr2, C230024C17Rik, Dnm3, ENSMUSG00000066752, Dusp12, Gm26620, Tagln2,
Sde2, Shprh, Map3k5, Map7, Enpp1, ENSMUSG00000046463, Wasf1, Bend3, Jmjd1c, Smarcb1, Pofut2, Gm10941, Tektl1, Polrmt, Uqcr11, ENSMUSG00000089228, Atp8b3, Rexo1, Lsm7, Sgta, Hmg20b, Fzr1, Sirt6, Zfp873, Nfyb,
ENSMUSG00000098526, ENSMUSG00000099307, Gm47718, Eea1, Gm30262, Lgr5, Frs2, Ikzf4, Rdh5, Uqcr10, Igfbp1, Cep68, Ugp2, Gm12043, Zrsr1, ENSMUSG00000085665, Pnpt1, Chac2, Pwwp2a, Adra1b, Mrnip, Skp1, ENSMUSG00000072898, Zfp867, Aldh3a2,
Pigl, Trim16, Senp3, Kctd11, Serpinf2, Slc43a2, Poldip2, Vma12, Nf1, Lig3, Gm11423, Myo19, Appbp2, Appbp2os, Scpep1, Zfp652, Gngt2, ENSMUSG00000075589, Osbpl7, Gm11574, Msl1, ENSMUSG00000099193, Dhx58, Ifi35, ENSMUSG00000065944,
Arl4d, Gosr2, C130046K22Rik, Ddx42, Ccdc47, Snord104, Gm22711, ENSMUSG00000105884, Bptf, E030025P04Rik, Kctd2, Tmem94, St6galnac2, Chmp6, ENSMUSG00000043993, Arhgdia, ENSMUSG00000102881, Fn3krp, Rab10, Hs1bp3, Mir6387, Asap2, Cpsf3, ENSMUSG00000062352, Rsad2,
Scfd1, Heatr5a, Fkbp3, Atl1, Map4k5, Gm6316, Sav1, Timm9, 2700049A03Rik, Atp6v1d, Eif2s1, Gm47748, Gm40474, Gm8557, Atxn3, Gm20604, Gm47166, Ddx24, Gm47650, Papola, Slc25a29, Klc1, Inf2, ENSMUSG00000082396, ENSMUSG00000113440,
H2ac10, H3c6, Gm47683, Ippk, Gadd45g, Tmed9, Txndc15, ENSMUSG00000114452, Zfp458, Zfp825, Gm49763, ENSMUSG00000089827, Ccnh, Serinc5, Mtx3, Adamts6, ENSMUSG00000114656, Kctd6, Nid2, Zswim8, Actr8, Bap1, Phf7, Eaf1, Mettl6,
Psmc6, Ktn1, Gm49076, Tox4, Rab2b, Sacs, Kif13b, Cdca2, Lrrc63, Kbtbd7, Rbm26, Tgds, C9, Nup155, Brix1, Rad1, Adamts12, Ankrd33b, Gm49300, Cct5, Atpsckmt, Dpys, Rad21, Fam91a1, Khdrbs3,
Them6, Pycr3, ENSMUSG00000116120, Parp10, Tonsl, Lrrc24, Zfp251, Ift27, Tst, Nol12, Ep300, ENSMUSG00000103520, Gm17597, Cyb5r3, Gramd4, C230037L18Rik, Yaf2, Slc38a4, Hdac7, Cacnb3, Ddx23, Slc11a2, Nr4a1, Krt8, Zfp740,
Trap1, Adcy9, Clec16a, Socs1, Mzt2, Dnm1l, Thap7, Txnrd2, Dvl3, Magef1, Mir28a, Dynlt2b, Lrch3, Zfp148, E130310I04Rik, Usf3, Tfg, Hspa13, Usp25, Gm32624, Dnajc28, Prdm15, Acat3, Afdn, Dact2,
Gm34510, Ppp2r1a, Zfp945, ENSMUSG00000090101, Mettl26, Ilrun, Brd2, H2-Q5, Atat1, H2-T5, Gm20478, Polr1c, Yipf3, Mocs1, Gm20540, Sh3gl1, Ubxn6, Khsrp, Gm20703, Ndc80, Mettl4-ps1, Gm9351, Socs5, Gm28676, Msh2,
Rock1, Rmc1, Ttr, Gm16090, Rprd1a, Slc39a6, Elp2, Tpgs2, AW554918, Lims2, Gypc, Pcdhga12, Ndfip1, Eif1a, Dtwd2, Gm16283, ENSMUSG00000118141, Rbm22, ENSMUSG00000117767, Rnaseh2c, Ehd1, Gm14963, Slc22a27, ENSMUSG00000118280, Nxf1,
Ints5, Slc15a3, ENSMUSG00000118027, Prpf19, Glyat, Plgrkt, Hhex, Sorbs1, Pgam1, Gm16541, Fbxw4, Ldb1, Slc68a1, Gm6967, Gsto2, Dennd10, ENSMUSG00000086430, 4921504E06Rik, Pnpla7, Paxx, Dnlz, 0610009E02Rik, Gm25541, Gm13421, Cercam,
Zer1, Gm13427, Ptges2, Rab14, Ccdc148, Ubr3, Scrn3, Cirsr, Nup35, ENSMUSG00000097187, Prdm11, Commd9, Arhgap11a, Spred1, Disp2, Rad51, Rmdn3, Gm25857, Mga, Mapkbp1, Zscan29, Tubgcp4, Blvra, Mrps5, ENSMUSG00000087151,
Chchd5, Snrpb, Vps16, Prnp, Prn, Snrpb2, Fkbp1a, ENSMUSG00000087433, Psmf1, Chmp4b, Lpin3, Arfgef2, B4galt5, Tshz2, Rab22a, Taf4, 4921531C22Rik, Srms, Prpf6, 2700069I18Rik, Zbtb10, A930001A20Rik, Mir3092, Phc3, Fxr1,
Gm43077, Gm29135, Foxo1, Commd2, Tsc22d2, Mir8120, Pdcd10, Fgb, Rusc1, Mtx1, Dpm3, Il6ra, Gm42809, Pi4kb, Tnfaip8l2, Sf3b4, ENSMUSG00000097204, H4c14, ENSMUSG00000097041, Nras, Rnpc3, Slc72a1, Dpyd, Dnttip2, ENSMUSG00000057359,
Mir760, ENSMUSG00000105057, Gm43568, Tet2, Gm42567, Gm30484, Trmt10a, Rap1gds1, Selenof, Hs2st1, ENSMUSG00000083186, Gm11827, Nbn, Ccnc, Usp45, Pnisr, Fbxl4, Smim8, Ubap2, Fam219a, Dnai1, Arhgef39, Fam221b, Tmem8b, Shb,
Aldob, Ptgr1, Alad, Orm2, ENSMUSG00000085710, C8b, Usp24, Cyb5rl, Mrpl37, Ndc1, Magoh, Cpt2, Rnf11, Mob3c, ENSMUSG00000028698, 1700012C08Rik, P3h1, Smap2, Pigv, Ubxn11, Usp48, Otud3, Iffo2, Clcn6, Ubiad1,
Thap3, Gm13174, Ski, Ints11, Cptp, Krit1, Sri, Tmem243, Gm29254, Ppm1g, Mrpl33, Uvssa, Add1, Cpeb2, Tapt1, Gm42984, Lcorl, ENSMUSG00000105459, Sod3, 5033403H07Rik, Klhl5, Ugdh, Ociad1, Ugt2b35, Ugt2b36,
Ugt2a3, 2010109A12Rik, Ccni, ENSMUSG00000106263, Enoph1, 5430416N02Rik, ENSMUSG00000098793, Gm42690, Gbp9, Zfp644, Gm28039, Ep400, Gm15559, Gm43119, Mmab, Mvk, Hnf1aos2, Bicdl1, Ppp1cc, Anapc5, Denr, Pitpnm2os2, Scarb1, Nipsnap2, Sbds,
Gm42882, Wbscr25, Gm43372, ENSMUSG00000094372, Styxl1, Mdh2, Mir339, Chst12, Trrap, Cdk8, Gtf3a, Polr1d, Rpa3, Gm45062, Foxp2, Gm36503, Gm4876, Tspan12, Gm30270, Wasl, Gm37728, Gm7463, Fmc1, Snx10, Herc6,
Tigd2, Gng12, ENSMUSG00000053442, Eif2ak3, Kdm3a, St3gal5, Suclg1, Cct7, Pradc1, Pcyox1, Nfu1, Frmd4b, Sumf1, Vhl, Tatdn2, ENSMUSG00000042087, Adipor2, Gm15856, Pex5, Cdca3, Usp5, ENSMUSG00000056771, Itfg2, Dusp16, Cdkn1b,
Gprc5a, Fam234b, H2aj, ENSMUSG00000105415, Etnk1, Gm24537, Zfp628, Zfp324, Chmp2a, Sult2a-ps2, Selenow, Zc3h4, Dmpk, Zfp93, Ethe1, Zfp575, 2310022A10Rik, Zfp36, Pak4, Gm26810, Hspb6, Mir9769, Lin37, ENSMUSG00000108575, Lrp3,
Pdcd5, Gm44992, Gm15545, Tulp2, Gm45808, Lmtk3, E2f8, Tars3, ENSMUSG00000109028, Pex11a, Wdr93, Gm44951, Ccdc83, Crebzf, Pcf11, Arap1, Lamtor1, Xntrpc, Xndc1, Rrm1, Arfip2, ENSMUSG00000089847, Gm45799, Ppfibp2, ENSMUSG00000073867,
Rras2, Lyrm1, Dcun1d3, Slc68a2, Cdr2, Taok2, Gm16201, Bet1l, Ric8a, Ifitm2, Chid1, Ctsd, Rps23rg1, Fcor, Gm39121, Mcf2l, Lamp1, Cdc16, Gm30692, Gm26714, ENSMUSG00000109237, Ido2, Htra4, Vps37a, Slc25a4,
Rfxank, Borcs8, ENSMUSG00000079033, Crtc1, Klhl26, Jund, Abhd8, Zfp961, Eps15l1, Gm45779, Slc35e1, Nwd1, Man2b1, Zfp423, Gm45290, Irx3, ENSMUSG00000046413, Cmtm3, Ces2a, Tango6, Nfat5, Vac14, Map1lc3b, Mir7237, Gm10612,
Coa6, Gm45494, Phxr4, Smco4, Zfp266, Eif3g, Keap1, Ilf3, Ldlr, ENSMUSG00000097155, Spc24, Zfp653, Gm16845, Gm49318, Rp9, Cdon, Hspa8, Nectin1, Nlrx1, Mir7085, Kmt2a, Atp5mg, Usp28, Acat1, Ube2q2,
Peak1, Ulk3, Islr2, Fem1b, Trip4, Sltm, ENSMUSG00000111348, Slc17a5, Dbr1, Pccb, Gm37553, Nphp3, Gm33054, Pik3r4, Tmem115, Rbm5, Gm20661, Impdh2, Trex1, Elp6, Dync1li1, Cmtm7, Acaa1b, Limd1, Tfe3,
Otc, Kdm6a, Mospd1, Ssr4, Zfx, Efnb1, Igbp1, Ercc6l, Zmat1, Reps2, Gm24075, Dst, Lman2l, Gm42417, ENSMUSG00000087589, 1700066M21Rik, 4930558J18Rik, Nif3l1, ENSMUSG00000088973, Gm29186, ENSMUSG00000100444, Retreg2, Dis3l2, Ugt1a9, Gm15373,
Gm28382, Asb1, Capn10, Gm27184, Tmem185b, Slc35f5, Mapkapk2, Nucks1, Zfp281, Platr23, Uchl5, Ro60, Gm29170, Tsen15, Angptl1, Gm28693, Vamp4, Gorab, Mpzl1, Tmco1, Gm10522, Tomm40l, ENSMUSG00000102432, ENSMUSG00000104520, Wdr26,
Trp53bp2, ENSMUSG00000073482, Hhat, Plekhg1, Lrp11, Lats1, Ltv1, ENSMUSG00000019865, Vta1, Gm40604, ENSMUSG00000037535, Tbpl1, LOC139637970, Slc18b1, Smlr1, Gm29571, Ncoa7, Cdc40, Gm47857, Gm35028, Vsir, Slc29a3, Pald1, Ddx50, ENSMUSG00000085468,
Fam174c, Rps15, Oaz1, Fbxo7, ENSMUSG00000097692, Gm16271, Snrpf, 4933408J17Rik, Gm48867, Gm47719, Gm34574, Krr1, Cpsf6, Rap1b, Llph, Lemd3, Tsfm, Pip4k2c, Ddit3, ENSMUSG00000092384, LOC139637967, Gls2, Mir6917, Dgka, Polm,
Meis1, Fancl, Vrk2, Ppp2ca, ENSMUSG00000093006, Galnt10, Faxdc2, Guk1, Nlrp3, Flcn, ENSMUSG00000087249, Srebf1, B9d1, ENSMUSG00000060808, 2410006H16Rik, ENSMUSG00000055134, Myh10, Tmem107, Fxr2, Mir1934, Tnfsfm13, Tnfsf12, Acadvl, Pfn1, Txndc17,
4933427D14Rik, Gm57849, Med31, 4930563E22Rik, Rap1gap2, Rflnb, Vps53, Dbil5, Gemin4, Taok1, Ksr1, Pigw, Tubd1, Rps6kb1, ENSMUSG00000098641, ENSMUSG00000104896, Trim25, Nme2, Abcc3, Gm11522, Cbx1, Pcgf2, Fbxo47, Gm11630, Eif1,
Cnp, Cntd1, Rundc3a, Lyzl6, Ftsj3, Psmc5, Pitpnc1, Apoh, Cep112, Slc16a6, Vcf1, Myo15b, Tnrc6c, Afmid, Tk1, Lrrc45, Hexd, Pum2, Pnn, Rps29, ENSMUSG00000099021, ENSMUSG00000105788, ENSMUSG00000106279, F730035M05Rik, Jkamp,
AI463170, Actn1, Riox1, Gm26571, Snw1, Ptpn21, Vrk1, Mark3, Tasor2, ENSMUSG00000053499, Nkapl, H3c7, Gmds, ENSMUSG00000113965, Serpinb6a, Gm47348, Kif13a, Omd, F12, Rpl13-ps2, Cep72, Gm47469, Ap3b1, Gm9776, Tbca,
Cwc27, Srek1ip1, ENSMUSG00000042590, 4833420G17Rik, Cfap20dc, 4930455B14Rik, Ptprg, Rtraf, Ppp3cb, 1810062O18Rik, Lrmda, Zcchc24, Sh3bp5, Prxl2a, Styx, Gnpnat1, Gm15222, Rnf31, Psme2, Cpap, Gm8983, Zdhhc20, Mtmr6, Mipep, Mipepos,
ENSMUSG00000098626, Fam124a, Ccdc25, Kctd9, Lpar6, Naa16, Rpl37, Gm20957, Rictor, Sub1, Mtdh, Gm49282, Gm10384, Gm24751, Ext1, Gm26684, Has2os, Ndufb9, Tatdn1, Dennd3, Gm17189, Zc3h3, Nrbp2, Gm49694, Csnk1e,
Cby1, Mrtfa, 4930483J18Rik, Gm49406, ENSMUSG00000098901, ENSMUSG00000116219, Ano6, Slc48a1, Gm49437, ENSMUSG00000116506, Gm49442, Gm49495, Tamalin, A330009N23Rik, Gm36026, Krt18, Spryd3, Zfp597, Abat, Ntan1, ENSMUSG00000099314, Gm49785, Cldn1, Il1rap, Gm46560,
Gm15829, Gsk3b, Gtpbp8, Nrip1, Hunk, Zbtb21, ENSMUSG00000023809, Gm49761, Zfp160, Rps2, Snora64, Mrps34, Eme2, Mrpl28, Gm50274, Rnf8, ENSMUSG00000098374, ENSMUSG00000117376, Ccdc167, ENSMUSG00000117434, U2af1, Cyp4f17, Zfp799, H2-K1, 2310061I04Rik,
Gm16279, ENSMUSG00000118642, Tnfrsf21, Supt3, Cul7, Cimip3, Fem1a, Ptprs, Fer, Ralbp1, ENSMUSG00000117335, Twsg1, Ptprm, Gm9320, Lpin2, Spast, Eif2ak2, Cox7a2l, Pigf, Cript, Gm20939, Thoc1, Ss18, Cdh2, Zfp397,
Fhod3, ENSMUSG00000054745, Stard4, Tmco6, Pcdh1, Dctn4, ENSMUSG00000089744, Gm36608, Acy3, Ssh3, Ccs, Ccdc87, Kat5, Znrd2, Gm50387, Cdc42ep2, Cdca5, Zfpl1, Map4k2, Otub1, Mark2, Incenp, ENSMUSG00000118100, Fth1, Myrf,
ENSMUSG00000086213, Keg1, Gm52981, Gm50136, Brd10, Gm50373, Asah2, Rnls, ENSMUSG00000117990, Fgfbp3, Cyp2c39, Entpd1, Entpd7, Scd2, Gm50394, Nudt5, Cdc123, A230108P19Rik, Rbm17, Gm13375, Arrdc1, Mrpl41, Phpt1, ENSMUSG00000087612, Snhg7os,
Surf4, Wdr5, Ttf1, Dolpp1, Bbln, Cutal, Rabgap1, Zbtb26, Strbp, Dennd1a, Wipf1, ENSMUSG00000082152, Plekha3, Ccdc141, Selenoh, Ube2l6, Ssrp1, P2rx3, Pacsin3, ENSMUSG00000076233, ENSMUSG00000082845, Fam98b, Stard9, Cops2, Galk2,
Smox, Hao1, ENSMUSG00000085709, Snap25, Mkks, Slx4ip, Gm56450, Jag1, Snx5, Mgme1, Sec23b, Gzf1, Slc52a3, Asxl1, 2500004C02Rik, Raly, Map1lc3a, Gss, ENSMUSG00000085010, Dsn1, D630003M21Rik, Actr5, Top1, Chd6, Gm45447,
Oser1, Ncoa5, Slc35h1, Rbm38, Ppp4r1l-ps, Rtel1, Pcmtd2, C230057A21Rik, Slc10a5, Gm38303, Tbl1xr1, Mecom, 6430590A07Rik, Rab33b, Gm38160, Ufm1, ENSMUSG00000036381, Golim4, Fgg, ENSMUSG00000102595, Cct3, Tsacc, Pmf1, Ash1l, Dap3,
Slc50a1, Ltap1, Ubap2l, Gm53012, Gatad2b, Tchhl1, Rorc, Adamtsl4, Mir7014, Ecm1, ENSMUSG00000106431, Pias3, Bcl9, Gm43073, Slc22a15, Gstm7, Gm12499, Sars1, Gm43542, Tlcd4, Ppa2, Gm43254, Bdh2, Adh1, ENSMUSG00000085558,
Pdp1, 1700123M08Rik, Pip4p2, Nol6, Gm12406, Tln1, Creb3, Gba2, Rgp1, Rnf38, Xpa, Alg2, Sec61b, Acnat2, Baat, ENSMUSG00000085654, Ptpn3, Lurap1l, Tusc1, Gm12793, C8a, Pcsk9, Pars2, Ttc4, Tmem59,
Tceanc2, Urod, Plk3, Rps8, Gm26330, Snord55, Kif2c, AU022252, Gnl2, 5730409E04Rik, Zmym4, Man1c1, Id3, Cdc42, Akr7a5, Slc66a1, Agmat, Fhad1, Gm22039, Fv1, Tnfrsf14, Gnb1, Slc35e2, B3galt6, Sdf4,
Gm16008, Agrn, Cdk6, Gatad1, Rint1, Kmt2c, Gm15615, Nelfa, Sorcs2, ENSMUSG00000105442, Ppargc1a, Anapc4, Pds5a, Scfd2, Gm19583, Polr2b, Noa1, Dck, Afm, Cops4, ENSMUSG00000087786, Gm26692, ENSMUSG00000105421, Rpl5, Pgam5,
Sirt4, Hspb8, Gm43274, Tbx3, Gm43420, Gm43571, Atp2a2, Kdm2b, Mlxip, Snrnp35, Chchd2l2, Vps37d, Nsun5, Rasa4, 4933404O12Rik, Zkscan1, Zfp157, Get4, Mafk, Arpc1b, Gm34333, Lnx2, Gm43332, Glcci1, Smim30,
1110019D14Rik, St7, Copg2, ENSMUSG00000085321, Gm13860, Ubn2, Ccdc126, ENSMUSG00000108081, Fkbp14, Lancl2, Mad2l1, Gm25260, Gm44437, Gm44418, Isy1, Ruvbl1, ENSMUSG00000093052, Tmem43, Chchd4, Xpc, Lsm3, Slc6a6, Prickle2, ENSMUSG00000107558, Pdzrn3,
Trnt1, Edem1, Vgll4, Gm44079, ENSMUSG00000108204, Dcp1b, Cops7a, Chd4, Mir7045, ENSMUSG00000030337, Tead4, Sinhcaf, Gm44878, Ppp6r1, Zfp28, Rps5, Slc27a5, Zbtb45, Sult2a4, Prkd2, Six5, Opa3, Fosb, Relb, Smg9,
Gm44710, Samd4b, Psmd8, Kcnk6, Nphs1os, Slc6a16, Gys1, Ruvbl2, Dbp, Herc2, Gm34121, Mrps11, Mrpl46, ENSMUSG00000108387, Unc45a, Gm15880, Eed, Gm45187, Ppme1, C2cd3, Ucp2, Rab6a, ENSMUSG00000110239, Rhog, Trim6,
Gm45885, Olfml1, Rnf141, Plekha7, Rps13, Aldoa, Zfp764l1, Zfp764, Zfp688, Rnf40, Cfap119, Cd151, Mir3105, Cars2, Gm15353, Gm16725, Rnf122, Fat1, F11, Rwdd4a, Trappc11, Atp13a1, Yjefn3, Tssk6, Gm9725,
Gpt2, Gm5118, Sall1, Gm45427, Adgrg1, Zdhhc1, Gm5914, Gabarapl2, Cmc2, Cenpn, Cotl1, Cox4i1, Emc8, Gm27021, Klhdc4, ENSMUSG00000077421, Tcf25, Ccsap, Cog2, Ntpcr, Zfp558, Gm7769, Rab3d, 4930581F22Rik, St3gal4,
Ei24, Gm48710, Gm36435, Sidt2, Apoa4, Pts, Gm47077, Scamp2, Lrrc49, Rpl4, Zwilch, Dpp8, Dapk2, Usp3, BC050972, Gm10642, Rab27a, Leo1, Cdc50a, 4930429F24Rik, Gm28477, Gm5370, Rbp1, Gm38327, Inhca,
Traip, Slc25a38, Cyp8b1, Tcaim, Suv39h1, Steep1, Ube2a, Nkrf, Enox2, Atp11c, Tbl1x, Pja1, Dlg3, Gjb1, Taf1, ENSMUSG00000093916, Sh3bgrl, Diaph2, Rbm41, Kdm5c, Bclaf3, Mid1, Cspp1, Ly96, Pkhd1,
Imp4, Vma22, Gm16151, Tbc1d8, Ppil3, Ndufb3, Hycc2, Ino80d, Gm28845, Fn1, Apol7d, Aamp, ENSMUSG00000073627, Lrrfip1, Per2, Pask, Ppp1r7, Gm53038, Kdsr, Pigr, Slc41a1, Cyb5r1, Adipor1, Cdc73, Klhl20,
Nme7, Blzf1, Tiprl, Usp21, Opn3, Chml, Gm37033, Gm37986, Flvcr1, ENSMUSG00000097845, Ints7, Dtl, Gm38118, Adgrg6, Reps1, Ahi1, Hbs1l, Rnf146, Gm30698, Marcks, Tube1, Fam229b, Rpf2, Zbtb24, ENSMUSG00000111171,
Anapc16, Ascc1, Sar1a, ENSMUSG00000112581, Supv3l1, 4930507D05Rik, Sirt1, Rsph14, Gm40692, Rab36, Mmp11, Tpgs1, Gm25794, Midn, Mknk2, Sf3a2, Plekhj1, Pias4, Zfr2, Hcfc2, Gm47962, Gnptab, Arl1, Gm4925, Gas2l3,
Cdk17, Atp2b1, Gm28592, Thap2, Cpm, Mir8104, Usp15, ENSMUSG00000099088, Gm4129, Ctdsp2, Dtx3, ENSMUSG00000086499, Nab2, Myl6, Zc3h10, Morc2a, Tbc1d10a, Pold2, H2az2, Rab1a, ENSMUSG00000068314, Nprl3, Slu7, Hnrnph1, Jade2,
Gm12212, Zfp39, ENSMUSG00000086063, Zkscan17, 4933439C10Rik, 4930412M03Rik, Natd1, Specc1, ENSMUSG00000087120, ENSMUSG00000085348, Pimreg, Cyb5d2, Pitpna, Timm22, Coro6, Slc13a2, Adap2, Ints2, Pdk2, Zfp652os, Ube2z, Rpl19, Cdk12, Gm12359, Casc3,
Atp6v0a1, Coasy, Psmc3ip, Tmub2, Mir6930, Gm11696, ENSMUSG00000087259, Mtnap1, Sumo2, Trim47, Fbf1, Bahcc1, ENSMUSG00000084983, Mcrip1, Dtnb, Odc1, ENSMUSG00000113093, Gm4419, Gm19196, Cys1, Kidins220, ENSMUSG00000113774, ENSMUSG00000112171, Gm18954, Stxbp6,
G2e3, Mgat2, Rpl36al, Gm8075, Hif1a, Hspa2, 4930426I24Rik, Dlst, Erg28, ENSMUSG00000098423, Gm8504, Gm47139, Tdp1, Gm25203, Btbd7, Serpina1c, ENSMUSG00000101862, 2810029C07Rik, Bag5, Coa8, Zbtb42, Crip2, Gm48871, Lyst, Gli3
